Organism: Homo sapiens
Source: Probes & Drugs

Targets (4):
- OPRD1 (opioid receptor delta 1): cellular pActivity 6.42
- OPRK1 (opioid receptor kappa 1): cellular pActivity 7.25
- OPRL1 (opioid related nociceptin receptor 1): cellular pActivity 9.0
- OPRM1 (opioid receptor mu 1): cellular pActivity 6.91

Compound: PD091241
